Organism: Homo sapiens
Source: DSigDB
Evidence: kinase inhibitor profiling, Roche panel

Targets (15):
- CDC7 (cell division cycle 7): Ki 0.316228 nM
- CDK5 (cyclin dependent kinase 5): Ki 3.16228 nM
- CDK8 (cyclin dependent kinase 8): Ki 5.01187 nM
- CLK2 (CDC like kinase 2): Ki 7.94328 nM
- CLK4 (CDC like kinase 4): Ki 1.0 nM
- FLT3 (fms related receptor tyrosine kinase 3): Ki 6.30957 nM
- LRRK2 (leucine rich repeat kinase 2): Ki 1.99526 nM
- MELK (maternal embryonic leucine zipper kinase): Ki 3.16228 nM
- PRKACA (protein kinase cAMP-activated catalytic subunit alpha): Ki 7.94328 nM
- PRKCQ (protein kinase C theta): Ki 0.794328 nM
- PRKD3 (protein kinase D3): Ki 5.01187 nM
- PRKX (protein kinase cAMP-dependent X-linked catalytic subunit): Ki 3.16228 nM
- ROCK1 (Rho associated coiled-coil containing protein kinase 1): Ki 1.25893 nM
- ROCK2 (Rho associated coiled-coil containing protein kinase 2): Ki 1.99526 nM
- RPS6KA3 (ribosomal protein S6 kinase A3): Ki 12.5893 nM

Compound: Kinome_6
